Organism: Homo sapiens
Source: Harmonizome dataset InterPro Predicted Protein Domain Annotations
Set type: protein domain
Association: protein-protein domain associations by sequence similarity to domain signatures
Measurement: association by computational motif search

Genes (7):
MTPAP TENT2 TENT4A TENT4B TUT1 TUT4 TUT7

Set: PAP/25A-associated
Link: https://www.ebi.ac.uk/interpro/entry/IPR002058
